# TOLRESTAT

Organism: Homo sapiens
Source: DSigDB
Evidence: text mining of abstracts

Genes named with it (1):
- AKR1B1 (aldo-keto reductase family 1 member B): PMID 20460771, 21189083, 23295227, 23295227, 23674239, 21957201
